Gene set: ventral nerve cord
Species: Homo sapiens
Database: Harmonizome dataset TISSUES Text-mining Tissue Protein Expression Evidence Scores
Description: The pair of closely united ventral longitudinal nerves with their segmental ganglia that is characteristic of many elongate invertebrates (as earthworms). (BRENDA Tissue and Enzyme Source Ontology, BTO_0002328)
Set type: tissue
Association: protein-tissue associations from automated text-mining of biomedical literature
Measurement: association by text-mining

Genes (147):
NPS TMEM38A LGALS4 SNAP91 MNX1 USP46 PBX3 WDR48 PPY ADAMTSL1 FXYD3 SLC24A1 TUBA1A ELAVL4 FKBP1B ROBO3 LHX3 BTAF1 IPO13 ROBO2 ELAVL2 NAV2 SNTB2 PYY DGKB
TAC1 HS6ST2 DGKE HS6ST1 AQR ST18 ISL2 MAGI2 ADCYAP1 PHF12 ACHE TTL CRIM1 NUDC TUBA1C TUBG1 CCK QRSL1 PLAGL2 PBX2 SRL NOTCH1 MRO YJU2B MCF2
KIF1A TBX20 IGF2BP1 POU3F3 EBF1 HOXA9 RAPH1 LBX1 ENPP3 RAB2A SMN2 CHAT IARS1 PAX6 PINK1 ITGA2 ELAVL3 GAST GCM2 LHX4 MAP9 ELAVL1 LHX1 AP2B1 EPB41
POU3F2 SEMA3A NPY OLIG2 OTX1 SLC25A19 P4HTM NKX6-2 NGF ISL1 MOGS MECOM APBB1 SYN1 MARCHF7 PCSK2 DPYSL2 LHX2 KLF10 PLEK ENPP1 PRB3 BCHE ADAR RER1
CDC20 TMTC1 LARGE1 SST WDR20 NKX2-1 MX2 TPH2 KARS1 EMX2 DDC ZFPM1 DCLK3 SHH RBMS1 PAM TPH1 AP1M2 SIX3 TH KCNJ12 PRKN PRODH FXYD1 AP2M1
NUMB ALAS1 JMJD6 COL6A1 NPTXR HTN3 DCTN1 CHRD ENPP2 PTCH1 ARPP21 PROCR NEUROG3 ARHGEF12 FLNC FKBP4 EEF1A1P6 TP63 PREP GAL TFAP2A UBE2H
